Organism: Homo sapiens
Source: Enrichr library BioPlex 2017
Set type: proteins that physically interact with the named protein or belong to its complex
Resource: http://bioplex.hms.harvard.edu/

Genes (19):
BBS7 BRINP3 C6orf141 CCDC136 CTSL FARP2 FKBP6 GNAI2 HERC2 IL17RA IRF3 JADE2 MAGEA1 MLF1 RAPGEF5 RFTN2 SEC31A SKP2 TFDP3

Gene list: CCDC88A
